GO term: response to sucrose
Species: Mus musculus
Database: Gene Ontology annotations
Description: Any process that results in a change in state or activity of a cell or an organism (in terms of movement, secretion, enzyme production, gene expression, etc.) as a result of a sucrose stimulus.
Identifier: GO:0009744
Synonyms: response to sucrose stimulus
Parent terms: is a response to disaccharide
Child terms with annotated genes: cellular response to sucrose stimulus (1)
Aspect: biological process
Evidence codes: IEA electronic annotation; ISO sequence orthology

Genes annotated directly (3):
- Gria1 (glutamate receptor, ionotropic, AMPA1 (alpha 1)): involved in, ISO
- Khk (ketohexokinase): involved in, ISO
- Oxt (oxytocin): involved in, IEA

Further genes annotated to more specific terms (1):
Calcrl
